# Mevalonic aciduria

Organism: Homo sapiens
Source: Enrichr library Rare Diseases GeneRIF ARCHS4 Predictions
Set type: genes associated with a disease
Resource: https://www.ncbi.nlm.nih.gov/gene/about-generif

Genes (200):
ABTB1, AC018755.18, ACSL1, ADA2, ADAM8, ADGRE2, ADGRE5, ADGRG3, ALOX5, AOAH, AP5B1, APOBEC3A, APOBR, AQP9, ARAP1, ARHGAP27, ARHGAP30, ARRB2, ATG16L2, BCL3, BST1, C19orf38, C3AR1, C5AR1, CASP5,
CCR1, CD14, CD300E, CD300LB, CD4, CD53, CDC42SE1, CEACAM3, CEBPB, CFP, CHST15, CLEC12A, CLEC4E, CLEC7A, COTL1, CPPED1, CSF2RB, CSF3R, CTSS, CXCR1, CXCR2, CYBB, CYTH4, DOK3, DPEP2,
EFHD2, EHD1, ELF4, EMILIN2, EVI2B, FCER1G, FCGR3A, FCN1, FFAR2, FGD3, FGL2, FGR, FMNL1, FPR1, FPR2, FRAT1, GBP2, GLIPR2, GLT1D1, GMIP, GNAI2, GPR84, GPSM3, HCAR2, HCK,
HCLS1, HK3, HLA-A, HLA-B, HLA-C, HLA-E, HRH2, IFNGR2, IGSF6, IL10RA, IL17RA, IL6R, IRAK2, IRAK3, IRF1, ITGAM, ITGAX, ITM2B, JAML, KCNE3, KDM6B, LAPTM5, LCP1, LCP2, LILRA1,
LILRA2, LILRA5, LILRA6, LILRB1, LILRB2, LILRB3, LIPN, LITAF, LRP10, LRRC25, LSP1, LYN, MAN2B1, MCL1, MGAT1, MMP25, MNDA, MOB3A, MPEG1, MX2, MXD1, MYD88, MYO1F, NADK, NAMPT,
NCF1, NCF1B, NCF1C, NCF2, NCF4, NFAM1, NINJ1, NLRC4, NLRP12, NOD2, OSCAR, P2RY13, PIK3R5, PILRA, PLAUR, PLBD1, PLCB2, PLEKHO2, PPP1R18, PRKCD, PROK2, PTAFR, PTPRE, R3HDM4, RASGRP4,
RASSF5, RHOG, RIN3, RNF149, RNF19B, RPS6KA1, SBNO2, SECTM1, SELPLG, SHKBP1, SIGLEC14, SIGLEC5, SIGLEC9, SIRPB1, SIRPB2, SLC11A1, SLC15A3, SLC43A2, SMAP2, SPI1, STK10, STK40, STX11, STXBP2, TBXAS1,
TCIRG1, TGFB1, THEMIS2, TLR2, TLR4, TLR8, TMEM127, TMEM71, TNFAIP2, TNFRSF10C, TNFRSF1B, TNIP1, TOM1, TREM1, TREML4, TRIM25, TYMP, TYROBP, VASP, VNN2, VSIR, WAS, XPO6, ZDHHC18, ZYX
